Transcription factor: ZNF860 (zinc finger protein 860)
Species: Homo sapiens
Database: ChEA3 tissue library, muscle
Content: genes co-expressed with the factor in samples of this tissue

Co-expressed genes (300):
SLC9A7P1, FGF14, ART4, ARPC5, DTD2, TMOD3, B4GALT4, CTAGE1, SAMD15, CMKLR2, SLC35A5, IKBIP, NAT1, RPGRIP1L, DYNLT3, RPL23AP82, PMM2, PGM3, STARD5, ANKRD42, SSR1, C8orf48, PSORS1C1, VPS4B, GTF2H1,
HPS5, FKBP14, TMED10, ITGBL1, SPA17, UGGT2, NALCN, TMEM17, LCA5, NRG1, S100A3, BBS12, PRRC1, RP2, ATP10D, CCPG1, EVI5, TMEM167A, SEC22B, GNB4, JKAMP, CALHM5, PPIB, SLC9D1, TTC8,
ARFGAP3, ADAM10, MGAT2, TMCO1, HTR2A, TMEM263, GLS, ARFIP1, KCTD16, MESD, C5orf15, DNAAF4, LZTFL1, FANK1, JRKL, TCEA1, STT3A, NOX4, ZMAT3, POGLUT1, CDC27, GOLM2, SEC24D, OSTC, NRXN3,
CFAP97, CTTNBP2NL, PKD2, PIGM, ALDH1L2, RAP1B, REXO2, PNMA2, ZNF223, GCC2, DNAJC22, EDIL3, RBM7, FAM3C, DNAJB14, STX7, AP3B1, DNAJC3, RAB31, GPX8, SGMS2, GOLT1B, DNAJC10, GXYLT2, SEC61B,
KIF3A, SLC33A1, INHBA, UBE2E2, FAM231D, TMEM267, HACD2, ZFP69B, CNPY2, GPATCH11, YIPF5, FAM151B, ANXA5, MROH2A, P4HA2, WDR41, CTD-2514C3.1, TMEM260, IRAK4, NCOA7, TMEM138, WDR5B, TCP11L1, PDCL, PIGK,
SMIM14, LDAH, RAP1GDS1, MED8, ZNF597, SLC41A2, FER, RPL23AP7, TWF1, FAM114A1, SLFN12, RPS27L, METTL4, SLC35B3, BTBD19, SEC31A, EIF5A2, NUCB2, UFM1, UBLCP1, TRIQK, RSU1, ARF4, HNMT, DCAF13,
EXTL2, S100A10, SPOCK1, TAF1B, CNPY4, PSAT1, TMEM243, TVP23B, ZNF365, EML4, ERLEC1, PDCD6, TMC3, TMEM14A, SNX30, TMEM50A, ENKUR, TOR1A, ARB2A, HEATR5A, LGALS8, SEL1L, LSM1, TMEM231, SGTB,
MEX3B, ADSS2, RABEPK, BET1, RSPRY1, BBOF1, SERPINE2, ARL13B, SEC22C, MYL12B, DYNLL1, RTKN2, BNIP3L, TMA16, TMEM128, FAS, VPS41, CEP15, ITGA11, FCF1, SPART, DERL2, CLDN18, CD244, LEPROT,
MAP4K5, SPARC, PRSS23, PWP1, LLPH, INIP, SPTLC1, POLH, PRDX4, PAPSS1, ARL3, SLC39A9, LPCAT2, RP11-560O20.1, TCEAL9, CFAP300, FAM91A1, SMCO3, CTC-327F10.1, RBBP9, LRRC27, TXNDC9, ARL6, PDCD10, VEPH1,
OAT, EDA2R, CEP78, MAMDC2, ZBED11, COQ10B, PLSCR4, HSF2BP, ORMDL2, STK17B, MCFD2, ZDHHC13, MOSPD2, HEXA, BRD3OS, ALCAM, CACNB4, TM2D2, ARL4A, ATG12, MANEA, ZNF613, GLT8D1, SLC7A4, SYT1,
TMED3, MSL3B, POFUT3, ANXA8L1, FNDC7, CMTM6, IFT25, FKBP7, SLC50A1, TAX1BP1, SHLD2, CDR2, SEC23B, FAM9A, IFT70A, CALU, COMMD2, SDAD1, SCFD1, EVA1A, SRD5A3, AP3S1, TFPI, TXNDC12, GNAI3,
MAGOHB, IL1RAP, ZMPSTE24, IFT20, SP140L, ZNF816, MOB1A, COMMD8, KDELR2, C1GALT1C1, SS18, PARVA, KDELR3, DTWD1, SMIM15, C14orf119, TRIM59, SSR2, NAV3, SNX6, SRGAP2B, BLZF1, SLC30A4, RPE, ZNF468
